# IKBKE (inhibitor of nuclear factor kappa B kinase subunit epsilon)

Organism: Homo sapiens
Source: KEA3, STRING library
Content: functional partners from STRING

Associated proteins (1264):
A1BG-AS1, ABI1, ABI2, ABI3, ABTB1, ACTB, ACTG1, ADCK2, ADD2, ADGRA2, AGRN, AHCY, AHCYL1, AHCYL2, AIF1, AIM2, AIRE, AKT1, ALB, ALG1, ALG11, ALG1L1P, ALG1L2, ALG2, ALPK2,
ALYREF, AMH, ANK1, ANKHD1, ANKIB1, ANKRD17, ANPEP, APAF1, APBB1, APC, APC2, APPBP2, ARF1, ARF3, ARF4, ARF5, ARF6, ARHGAP27, ARHGAP45, ARID3A, ARID3C, ARL1, ARL10, ARL11, ARL13B,
ARL14, ARL15, ARL16, ARL17A, ARL17B, ARL3, ARL4A, ARL4C, ARL4D, ARL5A, ARL5B, ARL5C, ARL6, ARL8A, ARL8B, ARL9, ASB13, ATAD2B, ATF3, ATG4D, ATP7A, ATXN2, ATXN2L, AXIN1, AXIN2,
AZI2, BACE1, BAG2, BARD1, BATF3, BAZ1A, BBOX1, BCL10, BCL2A1, BCL2L1, BCL3, BDKRB2, BDNF, BHLHE41, BIRC2, BIRC3, BIRC6, BIRC7, BIRC8, BMP10, BMP15, BMP2, BMP3, BMP4, BMP5,
BMP6, BMP7, BMP8A, BMP8B, BPTF, BTRC, BUB1B-PAK6, C11orf71, C2CD4C, C8A, C8B, CACUL1, CALCOCO2, CALM1, CALM2, CALM3, CAP1, CARD10, CARD11, CARD14, CARD19, CARD9, CASK, CASKIN2, CASP1,
CASP10, CASP2, CASP3, CASP4, CASP5, CASP7, CASP8, CBL, CBLB, CBLC, CCDC85A, CCL19, CCL2, CCL20, CCL5, CCND1, CCR2, CD14, CD209, CD247, CD27, CD274, CD28, CD4, CD40,
CD40LG, CD80, CD86, CD8A, CDC16, CDC34, CDC37, CDC42, CDKN1A, CDKN1B, CDKN2A, CERS1, CETN1, CETN2, CFL1, CFL2, CFLAR, CGAS, CHD4, CHEK1, CHKA, CHKB, CHMP4B, CHUK, CIITA,
CISH, CITED2, CKAP5, CLEC2L, CLIC1, CLIP4, CMTM2, COPS5, COPZ1, COPZ2, CORIN, CORT, CPLANE2, CPNE4, CPNE7, CREB1, CREBBP, CREM, CRK, CRKL, CSF1, CSF2, CSF3, CSNK1A1L, CSNK1E,
CSNK2B, CTLA4, CTNNB1, CUL1, CUL3, CXCL1, CXCL10, CXCL11, CXCL2, CXCL5, CXCL8, CXCR4, CYB561A3, CYLD, CYP2C9, CYTH3, CYTIP, DAB1, DAB2, DDX1, DDX10, DDX21, DDX31, DDX3X, DDX41,
DDX55, DDX56, DDX60, DERL1, DERL2, DERL3, DHX15, DHX36, DHX58, DHX8, DHX9, DICER1, DIRAS1, DIRAS2, DIRAS3, DISP3, DLG1, DLG2, DLG3, DLG4, DLG5, DLX2, DMC1, DNAJC21, DNAJC27,
DNM1L, DNTTIP1, DOK1, DOK2, DOK3, DOK4, DOK5, DOK6, DOK7, DSTN, DTX3, DUSP2, DUSP23, DUSP5, DUSP6, DUSP7, DVL1, DVL2, DVL3, DYNC1H1, DYNLL1, DYNLL2, E2F2, E2F3, E2F6,
EDA2R, EDAR, EFNA1, EFNA2, EFNA3, EFNA4, EFNA5, EFNB1, EFNB2, EFNB3, EGFLAM, EGFR, EGR1, EIF4EBP1, EIF4EBP2, ELF4, ELFN2, ELP1, EP300, EPS8L2, ERAP1, ERAS, ERBIN, ERH, ERLEC1,
ESPN, ESR1, ETNK1, ETNK2, ETS1, EXOC2, EYS, FADD, FAF1, FAM174C, FAM53C, FASLG, FBXL19, FBXO42, FBXW11, FCRL3, FCSK, FKBP10, FKBP11, FKBP14, FKBP15, FKBP1A, FKBP1B, FKBP1C, FKBP2,
FKBP3, FKBP4, FKBP5, FKBP6, FKBP7, FKBP8, FKBP9, FLII, FLT1, FLT4, FMN1, FMNL1, FN1, FOS, FOSL1, FOSL2, FOXO3, FOXP3, FRAT1, FRAT2, FRMPD2, FRS2, FRS3, GABRE, GADD45B,
GAK, GAPDH, GAPDHS, GATA1, GATA2, GATA3, GBP1, GDF1, GDF10, GDF11, GDF15, GDF2, GDF3, GDF5, GDF6, GDF7, GDF9, GEM, GGA1, GLA, GMIP, GNAS, GOPC, GPN2, GPR183,
GRAP, GRAP2, GRAPL, GRB2, GRID2IP, GRIP1, GRIP2, GRK1, GRK2, GRK3, GRK4, GRK5, GRK6, GRK7, GSPT1, GSPT2, GTF2A2, GTF2E2, GTF3A, GYS1, GYS2, H3-7, HACE1, HCLS1, HELZ2,
HERC3, HERC5, HERC6, HGS, HIC2, HIPK3, HOMER3, HOMEZ, HRAS, HSP90AA1, HSP90AB1, HSP90B1, HSPA1A, HSPA6, HSPA8, HSPA9, HSPBP1, HSPG2, HTN3, HUNK, ICAM1, ICOS, IDO1, IFI16, IFI35,
IFIH1, IFIT1, IFIT2, IFIT3, IFIT5, IFNA1, IFNA13, IFNA17, IFNA2, IFNA21, IFNA4, IFNA6, IFNAR1, IFNAR2, IFNB1, IFNG, IFNL1, IFT54, IGDCC3, IGF1, IGF2, IGHV3-11, IGHV3-15, IGHV3-43D, IGHV4-38-2,
IGLL5, IKBKB, IKBKG, IL10, IL16, IL17A, IL17F, IL17RA, IL17RC, IL17RE, IL18, IL1A, IL1B, IL1R1, IL1RN, IL36RN, IL4, IL6, ILK, ILKAP, INHA, INHBA, INHBB, INHBC, INHBE,
INPP5B, INPP5D, INPP5E, INPP5J, INPP5K, INPPL1, INS, INS-IGF2, IQCB1, IRAK1, IRAK2, IRAK3, IRAK4, IRF1, IRF2, IRF2BP2, IRF3, IRF4, IRF5, IRF7, IRF8, IRF9, IRS1, IRS2, IRS4,
ISG15, ISG20L2, ITCH, ITGAM, ITGAX, ITGB2, ITPKB, ITPKC, ITSN1, ITSN2, JARID2, JUN, JUNB, KAT2A, KBTBD2, KDM6A, KDM6B, KDR, KHDRBS1, KIAA1614, KIDINS220, KIF11, KIF16B, KIF3B, KLHDC1,
KLHDC10, KLHDC2, KLHDC9, KNDC1, KRAS, LCP1, LCP2, LEFTY1, LEFTY2, LGALS4, LGALS9, LGALS9B, LGALS9C, LIG1, LIG3, LIG4, LIMS4, LMBR1, LNX1, LNX2, LONRF2, LONRF3, LPXN, LRFN2, LRFN5,
LRGUK, LRIT1, LRIT3, LRRC1, LRRC4C, LRRC56, LRRC7, LRRFIP1, LRRTM2, LTA, LTBR, LXN, LY96, LZTR1, MAFB, MAGI3, MALT1, MAP1LC3A, MAP2K1, MAP2K2, MAP2K3, MAP2K4, MAP2K5, MAP2K6, MAP2K7,
MAP3K1, MAP3K12, MAP3K14, MAP3K15, MAP3K2, MAP3K3, MAP3K5, MAP3K6, MAP3K7, MAP3K8, MAPK1, MAPK11, MAPK12, MAPK13, MAPK14, MAPK15, MAPK3, MAPK4, MAPK6, MAPK7, MAPK8, MAVS, MBP, MCM6, MCRS1,
MCTS1, MED17, MEF2B, MEFV, MELK, MFSD1, MIB1, MIB2, MLEC, MMP3, MMP9, MMUT, MOB3C, MPDZ, MRAS, MRPL16, MSH6, MSTN, MTOR, MX1, MX2, MYC, MYD88, MYH9, MYL12A,
MYL6, MYO1G, MYO9B, MYSM1, NAA25, NAGA, NAIP, NCAM1, NCAM2, NCKAP1, NEDD8, NEK6, NFKB1, NFKB2, NFKBIA, NFKBIB, NFKBIE, NFKBIZ, NGB, NGF, NHERF1, NHERF2, NHERF4, NIM1K, NKAPL,
NKIRAS2, NLRC4, NLRC5, NLRP3, NLRP4, NLRX1, NME8, NMRAL1, NOD1, NOD2, NODAL, NR3C1, NR4A1, NR4A2, NR4A3, NRAS, NRROS, NTF3, NTF4, NUMB, NUMBL, NUP58, OAS1, OAS2, OAS3,
OASL, OCA2, OCRL, OPA1, OPTN, OS9, OTUD5, PAG1, PAK1, PAK2, PAK3, PAK4, PAK5, PAPLN, PAPOLA, PAQR4, PARD3, PARD3B, PARD6A, PARD6B, PARD6G, PARP16, PASK, PATJ, PAX2,
PDCD1LG2, PDK1, PDK2, PDK4, PDLIM2, PDP1, PDP2, PDPK1, PDZD11, PDZD2, PDZD7, PDZK1, PEA15, PELI1, PELI2, PELI3, PGR, PHF5A, PHLPP2, PHRF1, PI4KA, PIAS4, PIDD1, PIGA, PIK3AP1,
PIK3C2A, PIK3C2B, PIK3C2G, PIK3C3, PIK3CA, PIK3CB, PIK3CD, PIK3CG, PIK3R1, PIK3R4, PIM1, PIM2, PIM3, PITRM1, PKLR, PKM, PLA2G4A, PLA2G4D, PLCB1, PLCB2, PLCB3, PLCB4, PLCD1, PLCD3, PLCD4,
PLCE1, PLCG1, PLCG2, PLCH1, PLCH2, PLCL1, PLCL2, PLCZ1, PML, PNKD, POLR1F, PP2D1, PPARGC1B, PPEF1, PPEF2, PPIA, PPM1A, PPM1B, PPM1D, PPM1E, PPM1F, PPM1G, PPM1K, PPM1L, PPM1N,
PPP1CA, PPP1CB, PPP1CC, PPP1R12C, PPP1R16A, PPP1R18, PPP2CA, PPP2CB, PPP2R2D, PPP2R3A, PPP2R5A, PPP2R5B, PPP2R5C, PPP2R5D, PPP2R5E, PPP3CA, PPP3CB, PPP3CC, PPP4C, PPP5C, PPP5D1P, PPP6C, PPTC7, PRDM10, PRKAA1,
PRKAA2, PRKAB1, PRKAB2, PRKAG1, PRKCA, PRKCB, PRKCD, PRKCG, PRKCQ, PRKDC, PSMA5, PSMB10, PSMB8, PSMB9, PSMD1, PTEN, PTGS2, PTK2B, PTK6, PTPN1, PTPN11, PTPN12, PTPN13, PTPN14, PTPN18,
PTPN2, PTPN20, PTPN21, PTPN22, PTPN23, PTPN3, PTPN4, PTPN5, PTPN6, PTPN7, PTPN9, PTPRA, PTPRB, PTPRC, PTPRD, PTPRE, PTPRF, PTPRG, PTPRH, PTPRJ, PTPRK, PTPRM, PTPRN, PTPRN2, PTPRO,
PTPRQ, PTPRR, PTPRS, PTPRT, PTPRU, PTPRZ1, PYCARD, PYDC1, RAB10, RAB11A, RAB11B, RAB11FIP3, RAB11FIP4, RAB12, RAB14, RAB25, RAB2A, RAB2B, RAB30, RAB39A, RAB39B, RAB42, RAB4A, RAB4B, RAB7B,
RABEPK, RABGEF1, RABL2A, RABL2B, RAC1, RAC2, RAC3, RAD51, RAD51B, RAD51C, RAD51D, RALA, RALB, RALGPS1, RALGPS2, RAP1A, RAP1B, RAP2A, RAP2B, RAP2C, RAPGEF1, RASD1, RASD2, RASGRF1, RASGRP2,
RASL10A, RASL10B, RASL11A, RASL11B, RASL12, REL, RELA, RELB, REM1, REM2, RERG, RERGL, RESP18, REX1BD, RFC2, RFC5, RGS1, RGS10, RGS11, RGS12, RGS13, RGS14, RGS16, RGS17, RGS18,
RGS19, RGS2, RGS20, RGS21, RGS3, RGS4, RGS5, RGS6, RGS7, RGS8, RGS9, RHBDL3, RHEB, RHEBL1, RHOA, RHOB, RHOBTB1, RHOBTB2, RHOBTB3, RHOC, RHOD, RHOF, RHOG, RHOH, RHOJ,
RHOQ, RHOT1, RHOT2, RHOU, RHOV, RIGI, RIPK1, RIPK2, RIT1, RIT2, RNASEL, RND1, RND2, RND3, RNF11, RNF114, RNF125, RNF135, RNF157, RNF183, RNF31, RNF41, RNF5, ROBO3, RPL10,
RPL10L, RPL26L1, RPS27A, RPS6KA4, RPS6KB1, RPTOR, RRAD, RRAS, RRAS2, RSAD2, RSU1, RXRA, SAMD5, SAMSN1, SARM1, SASH1, SASH3, SCRIB, SEC23B, SEC61A1, SEC61B, SEC63, SF3A1, SFN, SGK3,
SH2D1A, SH2D1B, SH3BP1, SH3PXD2A, SH3PXD2B, SHANK1, SHANK2, SHC1, SHC2, SHC3, SHC4, SIKE1, SIL1, SIRT1, SKP1, SLC11A1, SLC11A2, SLC25A32, SLC2A4, SLC2A6, SLC2A9, SLC35B2, SLC9A8, SMAD4, SMAD5,
SMARCC1, SMARCC2, SNAP23, SNAP25, SNAP29, SNAP47, SNCAIP, SNRPD3, SNU13, SOCS1, SOCS2, SOCS3, SOCS5, SOCS7, SOS1, SOS2, SP100, SP140, SP140L, SPEN, SPG7, SPI1, SPNS3, SPON1, SQSTM1,
SRF, SRSF1, SSH3, SSR2, SSU72, STAT1, STAT2, STAT3, STAT4, STAT5A, STAT5B, STAT6, STEAP1B, STING1, STK11, STK38, STK40, SUGT1, SUMO1, SURF4, SYK, SYNJ1, SYNJ2, SYNJ2BP, SYNRG,
TAB1, TAB2, TAB3, TAF6L, TAF7, TAF7L, TAFA4, TAGLN2, TAMALIN, TANK, TAX1BP1, TBK1, TBKBP1, TCEAL9, TCIRG1, TEX2, TFRC, TGFB1, TGFB2, TGFB3, TICAM1, TICAM2, TIFA, TIMELESS, TIRAP,
TLR1, TLR10, TLR2, TLR3, TLR4, TLR5, TLR6, TLR7, TLR8, TLR9, TLX1, TMED4, TMED9, TMEM87A, TNF, TNFAIP2, TNFAIP3, TNFRSF11A, TNFRSF13B, TNFRSF13C, TNFRSF1A, TNFRSF1B, TNFRSF4, TNFSF10, TNFSF11,
TNFSF13B, TNFSF14, TNIP1, TNK2, TOLLIP, TOPORS, TP53, TP53RK, TRADD, TRAF1, TRAF2, TRAF3, TRAF3IP2, TRAF4, TRAF5, TRAF6, TRAF7, TRAFD1, TRAIP, TRAM2, TRAP1, TRAPPC11, TRIB1, TRIB2, TRIB3,
TRIL, TRIM21, TRIM23, TRIM25, TRIM27, TRIM38, TRIM56, TRIM6, TRIM62, TSHZ3, TSSK1B, TSSK2, TSSK3, TSSK4, TSSK6, TTLL12, TUBGCP2, TYK2, TYRO3, UAP1, UAP1L1, UBA52, UBA7, UBASH3A, UBASH3B,
UBB, UBBP4, UBC, UBE2A, UBE2B, UBE2C, UBE2D1, UBE2D2, UBE2D3, UBE2D4, UBE2E1, UBE2E2, UBE2E3, UBE2G1, UBE2I, UBE2J1, UBE2K, UBE2L3, UBE2L6, UBE2N, UBE2O, UBE2R2, UBE2S, UBE2T, UBE2U,
UBE2V1, UBE2W, UBE2Z, UBQLN1, UBTF, UCKL1, UGP2, UNC93B1, USH1C, USP18, USP25, USP32, USP41P, VAMP1, VAMP5, VAMP8, VAPA, VASP, VAV1, VAV2, VAV3, VEGFA, VPREB1, VPS35, VPS37C,
WAS, WASL, WDR41, WDR64, WHRN, XIAP, XPNPEP1, XRCC3, YAP1, YIPF4, YWHAB, YWHAE, YWHAG, YWHAH, YWHAQ, YWHAZ, ZAP70, ZBP1, ZBTB21, ZBTB24, ZBTB26, ZBTB39, ZC3H12A, ZC3H3, ZFP14,
ZFP28, ZFYVE1, ZFYVE19, ZIC3, ZNF264, ZNF337, ZNF382, ZNF432, ZNF490, ZNF500, ZNF594, ZNF606, ZNF622, ZNF862
